Organism: Xenopus laevis
Source: Gene Ontology annotations
Aspect: biological process
Evidence codes: ISS sequence or structural similarity

Genes annotated directly (1):
- slc25a42.S (solute carrier family 25 member 42 S homeolog): acts upstream of or within, ISS

GO term: AMP transport
The directed movement of AMP, adenosine monophosphate, into, out of or within a cell, or between cells, by means of some agent such as a transporter or pore.
Identifier: GO:0080121
Synonyms: adenosine monophosphate transport
Parent terms: is a purine ribonucleotide transport; is a adenine nucleotide transport
